Organism: Homo sapiens
Source: Gene Ontology annotations
Aspect: biological process
Evidence codes: NAS non-traceable author statement

Genes annotated directly (1):
- GAL3ST3 (galactose-3-O-sulfotransferase 3): involved in, NAS PMID:11323440; NAS PMID:11356829

Further genes annotated to more specific terms (6):
- B3GNT2 (UDP-GlcNAc:betaGal beta-1,3-N-acetylglucosaminyltransferase 2)
- B3GNT3 (UDP-GlcNAc:betaGal beta-1,3-N-acetylglucosaminyltransferase 3)
- B3GNT4 (UDP-GlcNAc:betaGal beta-1,3-N-acetylglucosaminyltransferase 4)
- B3GNT6 (UDP-GlcNAc:betaGal beta-1,3-N-acetylglucosaminyltransferase 6)
- B3GNT8 (UDP-GlcNAc:betaGal beta-1,3-N-acetylglucosaminyltransferase 8)
- B3GNT9 (UDP-GlcNAc:betaGal beta-1,3-N-acetylglucosaminyltransferase 9)

GO term: poly-N-acetyllactosamine metabolic process
The chemical reactions and pathways involving poly-N-acetyllactosamine, a carbohydrate composed of N-acetyllactosamine repeats (Gal-beta-1,4-GlcNAc-beta-1,3)n.
Identifier: GO:0030309
Synonyms: poly-N-acetyllactosamine metabolism
Parent terms: is a aminoglycan metabolic process
Child terms with annotated genes: poly-N-acetyllactosamine biosynthetic process (6)
